terminal bouton
Homo sapiens, Harmonizome dataset GO Cellular Component Annotations 2015

Terminal inflated portion of the axon, containing the specialized apparatus necessary to release neurotransmitters. The axon terminus is considered to be the whole region of thickening and the terminal bouton is a specialized region of it. (Gene Ontology, GO_0043195)

Link: http://amigo.geneontology.org/amigo/term/GO:0043195
Set type: cellular component

Genes (43):
CABP4, RAB3A, SLC18A2, GRIK3, PFN2, GRIK5, ADCYAP1, GRIN1, BDNF, NTRK2, OPHN1, GHRH, RAB5A, OXT, TBC1D24, ADORA1, CCK, CAD, GRIK4, TH, DRD4, AAK1, SEPTIN5, NMU, P2RX7,
L1CAM, ILK, CNGB1, CALCA, HCN4, GRM4, PTPRN2, P2RX4, AP3D1, LRRK2, SNCB, GRIK2, SNCA, P2RX2, DPYSL2, PRSS12, UNC13B, P2RX3
